# histone H1N76/N77 asparagine deamidase activity

Organism: Rattus norvegicus
Source: Gene Ontology annotations
Aspect: molecular function
Evidence codes: ISO sequence orthology

Catalysis of the reaction: histone H1 L-asparagine [positions 76 and 77] + H2O = histone H1 L-aspartate [positions 76 and 77] + NH4+.

Genes annotated directly (1):
- Ctps1 (CTP synthase 1): enables, ISO

Identifier: GO:0160264
Parent terms: is a histone H1 asparagine deamidase activity
